Relations of Homo sapiens CDKN2B in MSigDB transcription factor motif sets, through Pathway Commons

CDKN2B has its expression controlled by IL10; MEIS1; NFE2L1; NRF1; PDX1; REST; TGIF1; VDR.